GO term: phosphomevalonate kinase activity
Species: Sus scrofa
Database: Gene Ontology annotations
Description: Catalysis of the reaction: (R)-5-phosphomevalonate + ATP = (R)-5-diphosphomevalonate + ADP + H+.
Identifier: GO:0004631
Parent terms: is a kinase activity; is a phosphotransferase activity, phosphate group as acceptor
Aspect: molecular function
Evidence codes: EXP inferred from experiment; IBA biological aspect of ancestor; IEA electronic annotation; ISS sequence or structural similarity

Genes annotated directly (1):
- PMVK (phosphomevalonate kinase): enables, EXP PMID:6248100; IEA; IBA; ISS PMID:8663599
